GO term: histone H2AT120 kinase activity
Species: Sus scrofa
Database: Gene Ontology annotations
Description: Catalysis of the reaction: histone H2A-threonine (position 120) + ATP = histone H2A-phosphothreonine (position 120) + ADP. This reaction is the addition of a phosphate group to the threonine residue at position 120 of histone H2A.
Identifier: GO:1990244
Synonyms: histone H2A-T120 kinase activity; histone H2AS120 kinase activity; histone kinase activity (H2A-T120 specific); histone threonine kinase activity (H2A-T120 specific)
Parent terms: is a protein serine/threonine kinase activity; is a histone H2A kinase activity
Aspect: molecular function
Evidence codes: IBA biological aspect of ancestor; IEA electronic annotation

Genes annotated directly (1):
- DCAF1 (DDB1 and CUL4 associated factor 1): enables, IBA; IEA
